Organism: Homo sapiens
Source: Harmonizome dataset HPO Gene-Disease Associations
Set type: phenotype
Association: gene-phenotype associations by mapping disease genes to disease phenotypes
Measurement: association by data aggregation

Genes (111):
DKC1, HLA-B, KCNAB2, SDHA, SEC23A, NCF1, HRAS, CYBA, LBR, FANCM, SLC6A19, INSR, FANCD2, SDHD, ABCC6, ELOVL4, WRAP53, FANCI, ATP2A2, MSH6, PTEN, RAF1, PMS2, CASR, BRIP1,
UROD, GNA11, TNFRSF1A, IGHV4-34, ALAD, CARD14, FANCB, TYR, MSH2, APOE, MMP2, PIK3CA, SPINK5, DNASE1L3, HCCS, NCF2, SNAI2, FANCG, FANCC, PRDM16, ACP5, TSC2, BLM, ADAR, FANCA,
GABRD, TERT, ERCC4, SLX4, GJB2, KITLG, ZMPSTE24, KLLN, MVK, PDGFRA, STK11, PORCN, USB1, SDHC, PALB2, HLA-DQB1, BRAF, ABCB6, NOD2, RAD51C, GNAQ, FANCF, GJB4, MITF, MMP14,
GJB3, KIT, CTC1, ANTXR2, PDGFRB, FANCE, SKI, NHP2, SDHB, TERC, AKT1, BANF1, MLH1, ALAS2, COL3A1, HFE, CYBB, COX7B, KRT5, FERMT1, RTEL1, GNAS, KRAS, BRCA2, NCF4,
HGD, TSC1, NOP10, FANCL, SMARCAL1, IKBKG, KRT14, GJB6, TINF2, NOTCH3, HLA-DRB1

Gene set: irregular hyperpigmentation
Link: http://compbio.charite.de/hpoweb/showterm?id=HP:0007400
